Relations of Homo sapiens SYNPO2L in curated interaction databases, through Pathway Commons

SYNPO2L interacts with ACTN1 (IntAct/BioGRID) [PMID 32296183]; ACTN2 (IntAct/BioGRID) [PMID 32296183]; ACTN3 (IntAct/BioGRID) [PMID 32296183]; GOLGA2 (IntAct/BioGRID) [PMID 32296183]; PSMB4 (IntAct/BioGRID) [PMID 32296183]; SH3RF1 (BioGRID) [PMID 32296183]; SORBS3 (IntAct/BioGRID) [PMID 32296183]; TBC1D2B (BioGRID) [PMID 33961781]; TOMM20 (IntAct/BioGRID) [PMID 30021884].